Organism: Danio rerio
Source: FishEnrichr library GO Biological Process 2018
Set type: genes annotated to a Gene Ontology biological process

Genes (13):
gpib, gapdh, hk1, hk2, gpia, hkdc1, gck, tpi1a, pkmb, pkma, gapdhs, tpi1b, pgk1

Gene list: ATP generation from ADP (GO:0006757)
